microRNA set: GO0050673 epithelial cell proliferation
Species: Mus musculus
Database: miEAA, miRWalk GO mature

microRNAs (10):
mmu-miR-149-5p mmu-miR-221-3p mmu-miR-222-3p mmu-miR-297a-5p mmu-miR-31-5p mmu-miR-340-5p mmu-miR-34b-5p mmu-miR-494-3p mmu-miR-758-3p mmu-miR-9-5p
